Organism: Canis lupus familiaris
Source: Gene Ontology annotations
Aspect: biological process
Evidence codes: IEA electronic annotation

Genes annotated directly (1):
- MESP1 (mesoderm posterior bHLH transcription factor 1): involved in, IEA

GO term: cardiac atrium formation
The developmental process pertaining to the initial formation of a cardiac atrium from unspecified parts. A cardiac atrium receives blood from a vein and pumps it to a cardiac ventricle.
Identifier: GO:0003210
Parent terms: is a cardiac chamber formation; part of cardiac atrium morphogenesis
